Phenotype: peroxisomal transport: decreased
Species: Candida albicans SC5314
Database: Candida Genome Database phenotype annotations
Description: Import of proteins into peroxisomes.

Genes whose perturbation gives this phenotype (2):
- PEX5 (Pex5p): null, homozygous diploid, classical genetics, defect in peroxisomal protein import mediated by PTS1 (but not PTS2) targeting sequences PMID:18832312
- PEX13 (peroxin): null, homozygous diploid, classical genetics, defect in peroxisomal protein import mediated by PTS1 and PTS2 targeting sequences PMID:18832312
